Organism: Rattus norvegicus
Source: Gene Ontology annotations
Aspect: biological process
Evidence codes: IBA biological aspect of ancestor; IEA electronic annotation; ISO sequence orthology; ISS sequence or structural similarity

Genes annotated directly (10):
- Cenpv (centromere protein V): acts upstream of or within, ISO
- Pogz (pogo transposable element derived with ZNF domain): involved in, ISO
- Cenpe (centromere protein E): involved in, IEA; ISO
- Cenpc (centromere protein C): involved in, IEA; IBA; ISO
- Sugt1: acts upstream of or within, ISO | involved in, ISS; IEA; ISO
- Cenpt (centromere protein T): involved in, IEA; ISS; ISO
- Cenpa (centromere protein A): involved in, ISO
- Mis12: involved in, IBA; ISO
- Cenpwl1 (centromere protein W like 1): involved in, IEA; IBA
- Cenpw (centromere protein W): involved in, IEA; ISS; IBA; ISO

Genes annotated directly: involved in, IBA (4):
H3f3al3, H3f3bl2, H3f3a, H3f3b

Genes annotated directly: involved in, IEA (4):
Cenph, Cenpk, Cenpo, Cenpx

Further genes annotated to more specific terms (9):
Hjurp, Kntc1, Cenpp, Cenpn, Cenpi, Mis18a, Nasp, Oip5, Itgb3bp

GO term: kinetochore assembly
The aggregation, arrangement and bonding together of a set of components to form the kinetochore, a multisubunit complex that is located at the centromeric region of DNA and provides an attachment point for the spindle microtubules.
Identifier: GO:0051382
Parent terms: is a kinetochore organization; is a protein-containing complex assembly; is a membraneless organelle assembly
Child terms with annotated genes: CENP-A containing chromatin assembly (9); protein localization to kinetochore involved in kinetochore assembly (1)
